Organism: Rattus norvegicus
Source: Alliance of Genome Resources disease annotations
Evidence codes: IEA electronic annotation

Associated genes (1):
- Plod2 (procollagen lysine, 2-oxoglutarate 5-dioxygenase 2): implicated via orthology, IEA based on Plod2 (Mmu), plod2 (Dre)

Disease: Bruck syndrome
A syndrome characterized by a combination of multiple joint contractures and osteogenesis imperfecta.
Identifier: DOID:0060231
Synonyms: osteogenesis imperfecta with congenital joint contractures
Parent terms: is a arthrogryposis multiplex congenita; is a osteogenesis imperfecta; is a syndrome
